Organism: Homo sapiens
Source: Rat Genome Database disease ontology annotations
Evidence codes: IAGP association of genotype and phenotype

Genes annotated directly (1):
- GAL (galanin and GMAP prepropeptide): IAGP from ClinVar; IAGP from OMIM; IAGP from ClinVar PMID:17576681; 2 more

Disease: familial temporal lobe epilepsy 8
A temporal lobe epilepsy characterized by autosomal dominant inheritance of complex partial seizures with occasional secondary generalization and that has material basis in heterozygous mutation in the GAL gene on chromosome 11q13.
Identifier: DOID:0060754
Synonyms: ETL8; GAL-related condition
Parent terms: is a autosomal dominant disease; is a temporal lobe epilepsy
